Organism: Homo sapiens
Source: Gene Ontology annotations
Aspect: molecular function
Evidence codes: IBA biological aspect of ancestor; IDA direct assay; IEA electronic annotation; IPI physical interaction; TAS traceable author statement

Genes annotated directly (8):
- APCS: enables, IDA PMID:23544079; IBA; IEA
- C1QBP: enables, IDA PMID:8195709; IEA
- C4A: enables, IDA PMID:2395880
- CALR (calreticulin): enables, TAS PMID:15474971; IPI with C1QA, C1QB, C1QC PMID:9922153
- CD93 (CD93 molecule): enables, IDA PMID:11781389
- CRP (C-reactive protein): enables, IDA PMID:23544079; IBA; IEA
- MEGF10 (multiple EGF like domains 10): enables, IDA PMID:27170117
- PTX3 (pentraxin 3): enables, IDA PMID:23544079; IBA

GO term: complement component C1q complex binding
Binding to a C1q complex, a component of the classical complement cascade.
Identifier: GO:0001849
Parent terms: is a opsonin binding; is a complement binding; is a protein-containing complex binding
